matrix side of mitochondrial inner membrane (GO:0099617)
Homo sapiens, miEAA, GO Annotations indirect mature

microRNAs (64):
hsa-miR-1234-3p, hsa-miR-1245a, hsa-miR-1304-3p, hsa-miR-1307-3p, hsa-miR-149-5p, hsa-miR-150-5p, hsa-miR-155-5p, hsa-miR-186-3p, hsa-miR-18a-5p, hsa-miR-18b-5p, hsa-miR-192-5p, hsa-miR-2115-5p, hsa-miR-215-5p, hsa-miR-298, hsa-miR-3177-5p, hsa-miR-329-3p, hsa-miR-331-3p, hsa-miR-34a-5p, hsa-miR-34c-5p, hsa-miR-362-3p, hsa-miR-3650, hsa-miR-3660, hsa-miR-3692-3p, hsa-miR-370-5p, hsa-miR-382-3p,
hsa-miR-3941, hsa-miR-4284, hsa-miR-4455, hsa-miR-449a, hsa-miR-449b-5p, hsa-miR-4526, hsa-miR-4638-5p, hsa-miR-4655-5p, hsa-miR-4666a-5p, hsa-miR-4735-3p, hsa-miR-4772-3p, hsa-miR-4773, hsa-miR-493-5p, hsa-miR-5195-5p, hsa-miR-548ae-3p, hsa-miR-548ah-3p, hsa-miR-548aj-3p, hsa-miR-548am-3p, hsa-miR-548aq-3p, hsa-miR-548au-3p, hsa-miR-548j-3p, hsa-miR-548x-3p, hsa-miR-5582-3p, hsa-miR-574-5p, hsa-miR-589-3p,
hsa-miR-603, hsa-miR-615-3p, hsa-miR-640, hsa-miR-6513-3p, hsa-miR-6741-3p, hsa-miR-6747-5p, hsa-miR-6778-3p, hsa-miR-6782-5p, hsa-miR-6867-5p, hsa-miR-6890-3p, hsa-miR-7107-5p, hsa-miR-7150, hsa-miR-8079, hsa-miR-8485
